# thin placenta labyrinth

Organism: Mus musculus (genes given as human orthologs)
Source: Harmonizome dataset MPO Gene-Phenotype Associations
Set type: phenotype
Association: gene-phenotype associations from phenotyping studies of knockout mice
Measurement: association by various assays depending on phenotype

decrease in the width of the structure where embryonic blood vessels are surrounded by trophoblast cells and maternal blood (Mammalian Phenotype Ontology, MP_0011523)

Genes (9):
NUMB, MAPK1, NODAL, MYH9, NSDHL, CHM, GAB1, UBR4, ITGB8

Link: http://www.informatics.jax.org/searches/Phat.cgi?id=MP:0011523
